microRNA set: GO0005536 glucose binding
Species: Homo sapiens
Database: miEAA, miRWalk GO mature

microRNAs (18):
- hsa-let-7b-5p
- hsa-miR-1-3p
- hsa-miR-10a-5p
- hsa-miR-122-5p
- hsa-miR-125a-5p
- hsa-miR-125b-5p
- hsa-miR-143-3p
- hsa-miR-155-5p
- hsa-miR-26b-5p
- hsa-miR-31-5p
- hsa-miR-335-5p
- hsa-miR-34a-5p
- hsa-miR-375-3p
- hsa-miR-484
- hsa-miR-92a-3p
- hsa-miR-92b-3p
- hsa-miR-93-5p
- hsa-miR-98-5p
